positive regulation of pre-miRNA processing
Bos taurus, Gene Ontology annotations

Any process that activates or increases the frequency, rate or extent of pre-microRNA processing.

Identifier: GO:2000633
Synonyms: positive regulation of miRNA maturation; positive regulation of pre-microRNA processing
Parent terms: is a positive regulation of miRNA processing; is a regulation of pre-miRNA processing
Regulates: positively regulates pre-miRNA processing
Aspect: biological process
Evidence codes: IEA electronic annotation

Genes annotated directly (2):
- DGCR8 (DGCR8 microprocessor complex subunit): involved in, IEA
- TRUB1 (TruB pseudouridine synthase family member 1): involved in, IEA
